# tRNA-dihydrouridine16 synthase activity

Organism: Saccharomyces cerevisiae S288C
Source: Gene Ontology annotations
Aspect: molecular function
Evidence codes: EXP inferred from experiment; IEA electronic annotation; IMP mutant phenotype

Catalysis of the reaction: a 5,6-dihydrouracil16 in tRNA + NAD(P) = H+ + a uracil16 in tRNA + NAD(P)H.

Genes annotated directly (1):
- DUS1 (tRNA dihydrouridine synthase): enables, EXP PMID:12003496; IMP PMID:14970222; IEA

Identifier: GO:0102262
Parent terms: is a tRNA dihydrouridine synthase activity
